GO term: negative regulation of cytokine production involved in inflammatory response
Species: Macaca mulatta
Database: Gene Ontology annotations
Description: Any process that stops, prevents or reduces the frequency, rate or extent of cytokine production involved in inflammatory response.
Identifier: GO:1900016
Parent terms: is a negative regulation of cytokine production; is a regulation of cytokine production involved in inflammatory response
Regulates: negatively regulates cytokine production involved in inflammatory response
Aspect: biological process
Evidence codes: IBA biological aspect of ancestor; IEA electronic annotation; ISS sequence or structural similarity

Genes annotated directly (3):
- CHRNA7 (cholinergic receptor nicotinic alpha 7 subunit): involved in, IEA; ISS
- MACIR (macrophage immunometabolism regulator): involved in, IBA
- APOD (apolipoprotein D): involved in, IEA; ISS

Genes annotated directly: involved in, IEA (19):
ABCD1, ABCD2, ADCY7, APPL2, CHID1, F2, HMOX1, IKBKB, JAK2, MEFV, NFKB1, NFKBIA, NLRP7, PDCD4, PYCARD, RELA, TREM2, ZC3H12A, ZFP36
